GO0005665 dna directed rna polymerase ii core complex
Mus musculus, miEAA, miRWalk GO mature

microRNAs (1):
mmu-miR-425-5p
